Organism: Homo sapiens
Source: Enrichr library ARCHS4 IDG Coexp
Set type: genes whose expression correlates most with the named gene across public RNA-seq samples
Resource: http://amp.pharm.mssm.edu/archs4

Genes (299):
ABAT, ABCA2, ADAM11, ADAM22, ADCY1, ADCYAP1R1, ADGRB2, ADGRL1, ADORA1, AGAP2, AK5, ANKRD24, APBB1, APLP1, APP, AQP4, ARHGEF25, ARHGEF4, ARNT2, ASPNAT, ASTN1, ATP1A2, ATP1A3, ATP1B2, ATP2B2,
ATP2B3, ATP9A, B3GAT1, B4GAT1, BAALC, BCAN, BRSK1, BRSK2, BSN, CA11, CABP1, CACNG7, CADM2, CADM3, CADM4, CALM1, CALM3, CAMK2A, CAMK2B, CAMKK2, CARNS1, CASKIN1, CDK18, CEND1, CERCAM,
CERS1, CHN1, CLIP2, CLIP3, CLSTN1, CLSTN3, CNDP1, CNP, CNTNAP1, CNTNAP4, CORO2B, CPLX1, CPLX2, CRTC1, CRYAB, CSPG5, CTNND2, DAAM2, DAB2IP, DBNDD2, DDN, DIRAS1, DIRAS2, DLG4, DLGAP1,
DNAJB2, DNAJC6, DNM1, DTNA, EFHD1, ENHO, ERMN, ETNPPL, FAIM2, FAM131B, FAM163B, FAM168A, FAM219A, FBXO2, FEZ1, FGF1, FMNL2, GABBR1, GABRA1, GABRA6, GABRD, GALNT17, GAS7, GDF1, GDI1,
GFAP, GLUL, GNAO1, GPM6B, GPR37, GPR37L1, GRIN1, GRIN2C, GRM4, HAPLN2, HAPLN4, HCN2, HIPK2, HPCAL4, HSPA2, HTR5A, IDS, IGSF8, IL17D, IQSEC2, IQSEC3, ITM2C, JPH3, JPH4, KCNA1,
KCNA2, KCNH3, KCNJ10, KCNJ4, KCNJ9, KCNQ2, KCNT1, KIAA0513, KIF1A, KIF1B, KIF3C, KIF5A, KLC2, KNDC1, LCNL1, LGI3, LMTK1, LMTK3, LRIG1, LRP4, LYNX1, MAG, MAP1A, MAP4, MAP6D1,
MAPK4, MAPK8IP1, MAPK8IP2, MAPK8IP3, MAPRE3, MAPT, MBP, MCF2L, MMD2, MOBP, MOG, MT3, MTSS2, MTURN, MYRF, NACC2, NAPB, NCDN, NCS1, NDRG2, NDRG4, NFASC, NFIX, NGEF, NPTX1,
NPTXR, NRGN, NRXN2, NTSR2, NXPH3, NYAP1, OLFM1, OLFM2, OLIG1, OLIG2, OPALIN, PACS2, PACSIN1, PAQR6, PCDHGC3, PCDHGC5, PDZD4, PHF24, PHYHIP, PIP4K2B, PKD1, PKP4, PLEKHH1, PLP1, PLXNB3,
PMP2, PNMA8B, PPFIA4, PPP2R2C, PRKAR1B, PRR18, PRRT1, PRRT2, PSD, PSD2, PSD3, PTGDS, QDPR, QKI, RAB3A, RAB6B, RAP1GAP, RAPGEF4, RAPGEF5, RASGRF1, RBFOX1, RIMS3, RIMS4, RP5-1187M17.10, RPH3A,
RUNDC3A, S100B, SCAMP5, SCD5, SCN1B, SCN2B, SEPTIN3, SEPTIN4, SEPTIN5, SEPTIN8, SH3GL2, SHC3, SLAIN1, SLC12A5, SLC17A7, SLC1A2, SLC22A17, SLC25A18, SLC25A23, SLC6A17, SLC6A7, SLC8A2, SNAP25, SNAP91, SNCB,
SNPH, SORT1, SOX8, SPARCL1, SPOCK1, SPTAN1, SPTBN4, SRCIN1, STMN3, STX1B, STXBP1, SULT4A1, SV2A, SV2B, SYN1, SYN2, SYNGR1, SYP, SYT1, SYT11, TEF, THRA, TMEM144, TMEM151A, TMEM151B,
TMEM178A, TMEM235, TMEM278, TMEM59L, TMOD2, TNR, TOM1L2, TP53INP2, TPPP, TRIM9, TSC22D4, TSPAN7, TTBK1, TTYH2, TUBB4A, UNC13A, UNC5A, VAMP2, VSNL1, VXN, WASF3, WBP2, YWHAH, ZCCHC24

Set: GPRC5B IDG GPCR ARCHS4 coexpression
